Set: Lorazepam
Species: Homo sapiens
Database: Harmonizome dataset HMDB Metabolites of Enzymes
Link: http://www.hmdb.ca/metabolites/HMDB14332
Set type: metabolite
Association: protein-metabolite associations by manual literature curation
Measurement: association by literature curation

Genes (20):
GABRA1 TSPO GABRA5 GABRR1 GABRR3 GABRG3 GABRD GABRB1 GABRA6 GABRG1 GABRP GABRR2 GABRA4 GABRQ GABRA3 GABRE GABRG2 GABRA2 GABRB3 GABRB2
